GO term: aldehyde dehydrogenase [NAD(P)+] activity
Species: Pseudomonas aeruginosa PAO1
Database: Gene Ontology annotations
Description: Catalysis of the reaction: an aldehyde + NAD(P)+ + H2O = an acid + NAD(P)H + H+.
Identifier: GO:0004030
Parent terms: is a oxidoreductase activity, acting on the aldehyde or oxo group of donors, NAD or NADP as acceptor
Child terms with annotated genes: aldehyde dehydrogenase (NAD+) activity (21); aldehyde dehydrogenase (NADP+) activity (3); coniferyl-aldehyde dehydrogenase [NAD(P)+] activity (1)
Aspect: molecular function
Evidence codes: IEA electronic annotation

Genes annotated directly: enables, IEA (6):
- exaC (NAD+ dependent aldehyde dehydrogenase ExaC)
- hpcC (5-carboxy-2-hydroxymuconate semialdehyde dehydrogenase)
- PA0219 (aldehyde dehydrogenase)
- PA4022 (aldehyde dehydrogenase)
- PA4189 (aldehyde dehydrogenase)
- PA5312 (aldehyde dehydrogenase)

Further genes annotated to more specific terms (18):
PA2217, PA2125, aruD, putA, fdhA, betA, PA0366, PA4073, PA4631, davD, PA1253, adhC, wbpK, PA3504, PA1027, PA5343, PA4899, betB
